Organism: Macaca mulatta
Source: Gene Ontology annotations
Aspect: biological process
Evidence codes: IEA electronic annotation

Genes annotated directly (1):
- METTL4 (methyltransferase 4, N6-adenosine): involved in, IEA

Further genes annotated to more specific terms (2):
LIG3 SSBP1

GO term: regulation of mitochondrial DNA replication
Any process that modulates the rate, frequency or extent of the process in which new strands of DNA are synthesized in the mitochondrion.
Identifier: GO:0090296
Parent terms: is a regulation of DNA-templated DNA replication; is a regulation of mitochondrial DNA metabolic process
Regulates: regulates mitochondrial DNA replication
Child terms with annotated genes: positive regulation of mitochondrial DNA replication (1); negative regulation of mitochondrial DNA replication (1)
